Organism: Mus musculus
Source: miEAA, GO Annotations indirect mature

microRNAs (42):
- mmu-miR-1192
- mmu-miR-1195
- mmu-miR-1199-5p
- mmu-miR-150-5p
- mmu-miR-185-5p
- mmu-miR-1955-3p
- mmu-miR-1a-3p
- mmu-miR-1b-5p
- mmu-miR-24-3p
- mmu-miR-290a-5p
- mmu-miR-292a-5p
- mmu-miR-298-5p
- mmu-miR-3059-5p
- mmu-miR-3082-5p
- mmu-miR-3087-3p
- mmu-miR-3089-5p
- mmu-miR-3113-5p
- mmu-miR-338-3p
- mmu-miR-3470b
- mmu-miR-3473a
- mmu-miR-34b-5p
- mmu-miR-363-5p
- mmu-miR-375-3p
- mmu-miR-466b-3p
- mmu-miR-466c-3p
- mmu-miR-466f-3p
- mmu-miR-466m-3p
- mmu-miR-466o-3p
- mmu-miR-466p-3p
- mmu-miR-483-5p
- mmu-miR-484
- mmu-miR-495-3p
- mmu-miR-5123
- mmu-miR-5135
- mmu-miR-546
- mmu-miR-694
- mmu-miR-696
- mmu-miR-709
- mmu-miR-759
- mmu-miR-876-5p
- mmu-miR-881-3p
- mmu-miR-882

microRNA set: cytosolic ribosome (GO:0022626)
